Organism: Homo sapiens
Source: Harmonizome dataset PFOCR Pathway Figure Associations 2024
Set type: pathway
Association: protein-pathway associations extracted from figures in published literature
Measurement: association by literature curation

Genes (31):
- ZNF652 (zinc finger protein 652)
- EGFR (epidermal growth factor receptor)
- MMP25 (matrix metallopeptidase 25)
- CCDC6 (coiled-coil domain containing 6)
- MMP16 (matrix metallopeptidase 16)
- MYLK (myosin light chain kinase)
- MYO6 (myosin VI)
- ZNF28 (zinc finger protein 28)
- VPS18 (VPS18 core subunit of CORVET and HOPS complexes)
- TBC1D14 (TBC1 domain family member 14)
- ZNF117 (zinc finger protein 117)
- VPS51 (VPS51 subunit of GARP complex)
- ZNF431 (zinc finger protein 431)
- HBP1 (HMG-box transcription factor 1)
- ZNF254 (zinc finger protein 254)
- ZNF561 (zinc finger protein 561)
- CFH (complement factor H)
- ZNF493 (zinc finger protein 493)
- ZNF611 (zinc finger protein 611)
- TP53INP1 (tumor protein p53 inducible nuclear protein 1)
- MYO10 (myosin X)
- MAP3K10 (mitogen-activated protein kinase kinase kinase 10)
- E2F2 (E2F transcription factor 2)
- KLF13 (KLF transcription factor 13)
- COL10A1 (collagen type X alpha 1 chain)
- PTEN (phosphatase and tensin homolog)
- CDC7 (cell division cycle 7)
- CDC40 (cell division cycle 40)
- S100A1 (S100 calcium binding protein A1)
- BCL7A (BAF chromatin remodeling complex subunit BCL7A)
- RNF123 (ring finger protein 123)

Gene list: PMC10193376__F4
Protein network encoded by jointly regulated genes (Pathway Figure Optical Character Recognition, )
Study: PMC10193376
Link: https://pfocr.wikipathways.org/figures/PMC10193376__F4.html
